TUSC2 (Homo sapiens): relations recorded in MSigDB transcription factor motif sets

TUSC2 has its expression controlled by NF1; REPIN1.